Organism: Xenopus laevis
Source: Alliance of Genome Resources disease annotations
Evidence codes: IEA electronic annotation

Associated genes (1):
- ercc4.L (excision repair cross-complementation group 4 L homeolog): implicated via orthology, IEA based on ERCC4 (Hsa)

Disease: XFE progeroid syndrome
A progeroid syndrome that is characterized by aged bird-like facies, lack of subcutaneous fat, dwarfism, cachexia and microcephaly and that has material basis in homozygous mutation in the ERCC4 gene on chromosome 16p13.
Identifier: DOID:0060590
Synonyms: XFEPS; XPF-ERCC1 Progeroid Syndrome
Parent terms: is a xeroderma pigmentosum; is a autosomal recessive disease; is a progeroid syndrome; is a Cockayne syndrome
